Organism: Homo sapiens
Source: Enrichr library DisGeNET
Set type: genes associated with a disease
Resource: https://www.disgenet.org

Genes (13):
CD96 CDKN1C CEP290 ETFA ETFB ETFDH H19 H19-ICR IGF2 KCNQ1 KCNQ1OT1 NSD1 TSC1

Gene set: Renal cortical cysts
